Organism: Homo sapiens
Source: DGIdb

Targets (7):
- CYP1A2 (cytochrome P450 family 1 subfamily A member 2): DTC
- CYP2C9 (cytochrome P450 family 2 subfamily C member 9): DTC
- CYP3A4 (cytochrome P450 family 3 subfamily A member 4): DTC
- HTR2A (5-hydroxytryptamine receptor 2A): inhibitor; GuideToPharmacology
- HTR2B (5-hydroxytryptamine receptor 2B): inhibitor; GuideToPharmacology
- HTR2C (5-hydroxytryptamine receptor 2C): inhibitor; GuideToPharmacology
- IDH1 (isocitrate dehydrogenase (NADP(+)) 1): DTC

Compound: SB 228357
